Organism: Homo sapiens
Source: miEAA, SM2miR mature

microRNAs (9):
hsa-miR-143-3p, hsa-miR-181d-5p, hsa-miR-302d-3p, hsa-miR-513a-5p, hsa-miR-552-3p, hsa-miR-568, hsa-miR-603, hsa-miR-620, hsa-miR-638

microRNA set: Ursodeoxycholic acid (UDCA)
